Organism: Rattus norvegicus
Source: Rat Genome Database disease ontology annotations
Evidence codes: ISO sequence orthology

Genes annotated directly (1):
- Klhl24 (kelch-like family member 24): ISO from OMIM; ISO from ClinVar PMID:25741868

Disease: Generalized Epidermolysis Bullosa Simplex 6 with Scarring and Hair Loss
Identifier: DOID:9006455
Synonyms: EBS6; EBSSH; epidermolysis bullosa simplex 6, generalized intermediate, with or without cardiomyopathy; generalized epidermolysis bullosa simplex with scarring and hair loss
Parent terms: is a epidermolysis bullosa simplex
